# KLF9 (KLF transcription factor 9)

Organism: Homo sapiens
Source: ChEA3 tissue library, endocrine glands
Content: genes co-expressed with the factor in samples of this tissue

Co-expressed genes (300):
LOC100421166, LIFR, PLSCR4, LPAR1, GAS1, CHRNG, LAMA2, CILP, AC004076.9, MEOX2, PRRX1, PDE4D, GASK1A, EBF1, SOX10, IGF1, PPP4R3B, ZBTB16, TBC1D8, SMAD4, DEPP1, ITPRID1, SCARA5, MESTP1, NFIA,
SESN3, IRAK3, PELI2, ACSL1, MED13L, SVEP1, ABCA6, RP11-578F21.1, TFCP2L1, H1-3, KERA, PAX7, MAB21L1, RP11-797J4.1, H3C11, ASPN, CAPN6, TNMD, FZD4, HIPK3, FOXO3, PDLIM3, MUC7, SALL4P7, LRIG1,
LRP1, PNRC1, TACC1, CAV3, CD93, CLDN5, APOLD1, APOA4, SETBP1, NFIB, FBLN2, PIK3R1, ANK2, DCN, PDGFRA, UBR3, APOBEC2, ANGPTL7, ACACB, FAT4, ITM2A, PI16, IGSF10, GLUL, H4C13,
RP11-573M3.3, ABCA10, ANKRD2, ABLIM1, FP325317.1, SCN7A, ECM2, LONRF1, ABRA, CAPNS2, GSC, H3C6, FXYD3, SNRPGP18, KDM7A, USP53, LRRC26, MYOZ2, PTPRS, MON2, AMOTL1, H2AC19, SMPX, MAB21L2, TNS1,
MYL1, KLHL41, H2BC21, ASB2, RP11-95P9.1, RP11-208G20.3, STARD13, TCF4, CFTR, ZFYVE9, SMR3B, PPDPFL, ASB5, SASH1, H4C5, TMPRSS5, MFAP5, PIK3R4, ZBTB20, XIRP1, ATL3, RAPH1, FBN1, DPT, TCAP,
CDH5, LMOD2, ROPN1, ADH1B, SPARCL1, ELF5, POLI, DPYSL2, PPP2R5A, GALNT17, H4C16, FXYD1, FBXL3, TMTC2, PAIP2B, VN1R83P, H4C6, CERS3, TIMP3, GSN, ZNF324B, DIPK1C, MAP3K8, RARB, HECTD1,
RP11-3K24.3, ZNF106, SMTNL2, ANGPTL1, RP11-766F14.2, BLTP1, FKBP5, SYNPO2, HERC1, RELL1, AC069063.2, KLHL38, MYO9A, TMPRSS11E, ABCC9, ANKRD34C, PITX2, SRPX, PPARGC1A, DMXL1, SGCG, RP11-720N19.1, DENND4C, TGFBR2, BEST3,
RICTOR, MEDAG, MYADML2, CLCA1, CTD-2224J9.8, H3-7, MEGF6, AZGP1, MYPN, HDC, AC003989.4, CBLB, ZMYM2, CELF2, ERG, DMBT1, AL022578.1, THBD, PTPRG, PXT1, SOX21, PTPRB, SOX2, FSTL1, CYBRD1,
PARM1, VWF, SAXO1, SLMAP, BCL2L11, PIK3R3, BNIP3P39, CALCRL, KRT23, ZBTB44, AC005077.8, TBL1XR1, H2AC6, ACTA1, KLF13, ABCA9, APOL3, RP3-425C14.6, TRAF6, TRAV4, ABCA8, FCF1P1, CIMAP1A, TLL1, BPIFB2,
AC067940.1, ZBED8, RP11-958N24.1, YBX1P3, ADRB2, EPHA3, BPIFA4P, CPSF1P1, RTL1, ARID1B, ZXDC, ZNRF2P3, MAP3K2, CEBPD, TRAV26-2, MPDZ, RANBP3L, TLK1P1, PLN, JAK2, RP11-795J1.2, ETV6, AC003002.6, LRRC53, ITPKB,
SOX5, GJA1P1, TNRC6B, RP11-211G3.2, HSD3BP5, RP11-343C2.10, H2BC8, HNRNPCL3, CH17-124M20.1, USP34, MFSD8, ZYG11B, NID1, PIKFYVE, U91328.2, ANKRD34A, MYH8, AC003002.4, HSPG2, LONRF2P2, OLFM4, CLN5, SLC12A2, VPS13A, EPS15,
AP000857.2, CRISP3, SETP3, GTF2F2P2, UCP3, C1R, BTBD10P2, AIG1P1, ICOS, PPP6R3, PRR27, OR10AE3P, BIRC6, HLA-DPB2, FAM74A3, RP11-475E11.9, ADD3, CYCSP26, COL6A3, PERM1, RP11-540D14.8, GNAT2, RBM14-RBM4, RP11-554D15.2, PMS2CL
